Life stage: L4.0 larva Ce
Species: Caenorhabditis elegans
Database: WormBase development annotations
Description: The first sub-stage of the L4 larva. All vulval cells are migrating toward the center of the future vulva. vulA, vulB, and vulE have divided, but vulC and vulF have not. At 20 Centigrade: 34.3 hours after hatching, 0.3 hours from the L3-to-L4 molt.
Identifier: WBls:0000683
Parent terms: is a occurrent; is a C. elegans life stage occurring during L4 larval stage; part of L4 larva Ce

Genes expressed at this stage (1):
- nhr-85 (Nuclear hormone receptor family member nhr-85): WBPaper00066094
